system process
Sus scrofa, Gene Ontology annotations

A multicellular organismal process carried out by any of the organs or tissues in an organ system. An organ system is a regularly interacting or interdependent group of organs or tissues that work together to carry out a biological objective.

Identifier: GO:0003008
Synonyms: organ system process
Parent terms: is a multicellular organismal process
Child terms with annotated genes: muscle system process (110); circulatory system process (190); renal system process (47); respiratory system process (5); excretion (14); digestive system process (42); nervous system process (1843); endocrine process (15)
Aspect: biological process
Further genes annotated only to more specific terms: 2042
Evidence codes: IEA electronic annotation

Genes annotated directly: involved in, IEA (83):
A0A286ZQG1, A0A286ZXG0, A0A286ZYL6, A0A287ASE7, A0A287ASI6, A0A287AX08, A0A287AY67, A0A287BC29, A0A287BH94, A0A287BKM0, A0A287BLL3, A0A287BQP6, A0A5G2Q6Z5, A0A5G2QEC2, A0A5G2QL22, A0A5G2QMS7, A0A5G2QW81, A0A5G2R6C2, A0A5G2RF06, A0A8D0PS95, A0A8D0PTM3, A0A8W4F6S5, A0A8W4F9D7, A0A8W4FAJ0, A0A8W4FB32,
A0A8W4FB77, A0A8W4FCP1, A0A8W4FEH0, A0A8W4FEQ0, A0A8W4FES2, A0A8W4FH19, A0A8W4FMT8, A0A8W4FMV0, A0A8W4FN61, BDKRB2, CRB2, F11R, F1RHN9, F1RHQ5, F1RHR1, F1RHR2, F1RHS9, F1RIH4, F1RIK6, F1RIL2, F1RIM6, F1RJA0, F1RMK1, HTR4, ITGA3,
KCNQ1, LOC100518500, LOC100518850, LOC100520442, LOC100523079, LOC100737744, LOC110255251, LOC110258216, LOC110258217, NOS1, NOTCH1, NPPA, NPPB, OR51A7, OR51B5, OR51C1, OR51E1, OR51E2, OR51F1, OR51F2, OR51G1, OR51G2, OR51I1, OR51L1, OR51M1,
OR51Q1, OR51S1, OR51T1, OR51V1, OR56A1, OR56B1, TBC1D9, TRPA1
